Organism: Homo sapiens
Source: miEAA, miRTarBase mature

microRNAs (2):
hsa-miR-22-3p hsa-miR-21-5p

microRNA set: SPG11
